Compound: apomorphine
Species: Homo sapiens
Database: DrugCentral

Targets (21):
- ADRA1A (adrenoceptor alpha 1A): pKi 5.7; gpcr
- ADRA1B (adrenoceptor alpha 1B): pKi 6.17; gpcr
- ADRA1D (adrenoceptor alpha 1D): pKi 7.187; gpcr
- ADRA2A (adrenoceptor alpha 2A): agonist; pKi 6.9; gpcr
- ADRA2B (adrenoceptor alpha 2B): antagonist; pKi 7.2; gpcr
- ADRA2C (adrenoceptor alpha 2C): antagonist; pKi 7.4; gpcr
- DRD1 (dopamine receptor D1): pKi 8.34; gpcr
- DRD2 (dopamine receptor D2): agonist; mechanism of action; pKi 9.21; gpcr
- DRD3 (dopamine receptor D3): agonist; pKi 8.59; gpcr
- DRD4 (dopamine receptor D4): agonist; pKi 8.05; gpcr
- DRD5 (dopamine receptor D5): agonist; pKi 7.8; gpcr
- HTR1A (5-hydroxytryptamine receptor 1A): pKi 6.53; gpcr
- HTR1B (5-hydroxytryptamine receptor 1B): pKi 5.53; gpcr
- HTR1D (5-hydroxytryptamine receptor 1D): pKi 5.91; gpcr
- HTR2A (5-hydroxytryptamine receptor 2A): antagonist; pKi 6.9; gpcr
- HTR2B (5-hydroxytryptamine receptor 2B): antagonist; pKi 6.9; gpcr
- HTR2C (5-hydroxytryptamine receptor 2C): antagonist; pKi 7; gpcr
- MDM2 (MDM2 proto-oncogene): pIC50 6.71; nuclear other
- MPI (mannose phosphate isomerase): pIC50 4.84; enzyme
- SLC22A1 (solute carrier family 22 member 1): pIC50 4.68; transporter
- TRPA1 (transient receptor potential cation channel subfamily A member 1): activator; pEC50 5.1; ion channel
